Organism: Macaca mulatta
Source: Gene Ontology annotations
Aspect: molecular function
Evidence codes: IBA biological aspect of ancestor; IEA electronic annotation

Genes annotated directly (1):
- TRIT1: enables, IBA; IEA

GO term: tRNA dimethylallyltransferase activity
Catalysis of the reaction: adenosine(37) in tRNA + dimethylallyl diphosphate = N(6)-dimethylallyladenosine(37) in tRNA + diphosphate.
Identifier: GO:0052381
Synonyms: dimethylallyl-diphosphate:tRNA dimethylallyltransferase activity; tRNA N6-adenosine-37 dimethylallyltransferase activity
Parent terms: is a transferase activity, transferring alkyl or aryl (other than methyl) groups; is a catalytic activity, acting on a tRNA
